Gene list: ITGB6
Species: Homo sapiens
Database: Harmonizome dataset Pathway Commons Protein-Protein Interactions
Description: integrin, beta 6. This gene encodes a protein that is a member of the integrin superfamily. Members of this family are adhesion receptors that function in signaling from the extracellular matrix to the cell. Integrins are heterodimeric integral membrane proteins composed of an alpha chain and a beta chain. The encoded protein forms a dimer with an alpha v chain and this heterodimer can bind to ligands like fibronectin and transforming growth factor beta 1. Alternate splicing results in multiple transcript variants. [provided by RefSeq, Sep 2013] (NCBI Entrez Gene Database, 3694)
Link: http://www.ncbi.nlm.nih.gov/gene/3694
Set type: interacting protein
Association: protein-protein associations from low-throughput or high-throughput protein-protein interaction data
Measurement: association by data aggregation

Genes (13):
ITGAV, FYN, FN1, TNC, TGFB3, VTN, MAPK1, TGFB1, FLNB, FLNA, FHL2, SPP1, ITGA5
